# Saethre-Chotzen syndrome

Organism: Homo sapiens
Source: Enrichr library Rare Diseases GeneRIF Gene Lists
Set type: genes associated with a disease
Resource: https://www.ncbi.nlm.nih.gov/gene/about-generif

Genes (28):
- GCK (glucokinase)
- CYP26B1 (cytochrome P450 family 26 subfamily B member 1)
- TWIST2 (twist family bHLH transcription factor 2)
- FOSL1 (FOS like 1, AP-1 transcription factor subunit)
- CBL (Cbl proto-oncogene)
- FGF2 (fibroblast growth factor 2)
- ALPL (alkaline phosphatase, biomineralization associated)
- BRD4 (bromodomain containing 4)
- ITGA5 (integrin subunit alpha 5)
- ERBB2 (erb-b2 receptor tyrosine kinase 2)
- COL1A1 (collagen type I alpha 1 chain)
- FGFR3 (fibroblast growth factor receptor 3)
- BGLAP (bone gamma-carboxyglutamate protein)
- RUNX2 (RUNX family transcription factor 2)
- CREBBP (CREB binding lysine acetyltransferase)
- WIF1 (Wnt inhibitory factor 1)
- RAB23 (RAB23, member RAS oncogene family)
- MEGF8 (multiple EGF like domains 8)
- SP7 (Sp7 transcription factor)
- COL3A1 (collagen type III alpha 1 chain)
- POLR1F (RNA polymerase I subunit F)
- TWIST1 (twist family bHLH transcription factor 1)
- FGF9 (fibroblast growth factor 9)
- FGFR1 (fibroblast growth factor receptor 1)
- TCF12 (transcription factor 12)
- FGFR2 (fibroblast growth factor receptor 2)
- GLI3 (GLI family zinc finger 3)
- FGF10 (fibroblast growth factor 10)
